Gene set: ITPA
Species: Homo sapiens
Database: Enrichr library BioPlex 2017
Set type: proteins that physically interact with the named protein or belong to its complex
Resource: http://bioplex.hms.harvard.edu/

Genes (12):
ADAMTS4 CCL22 FAM3B FERMT1 FGB HTR2C P2RX5 SERPINB11 TOR1AIP2 TSHR VPS4B WNT4
